Cell type: Primitive endoderm cell, Germ
Species: Homo sapiens
Database: CellMarker 2.0
Cell Ontology: CL:0000223
Tissue: Germ
Condition: normal

Marker genes (1):
- CDH2 (cadherin 2): reported as CD325; company (PMID )
